Organism: Homo sapiens
Source: ChEA3 tissue library, fibroblast
Content: genes co-expressed with the factor in samples of this tissue

Co-expressed genes (300):
SCN3B C6orf141 KCNH6 HOATZ PIAS1 OR7E39P GPR132 RP5-1068B5.1 EPHA10 OR7E43P PFKFB1 ZBTB8B SLC9B1 CFAP418 RP11-52B19.10 SKP1P1 LDHBP1 PRMT8 RPS24P8 DAPL1 NCCRP1 CAPNS2 RP11-244F12.1 STKLD1 CYP17A1
CDKL5 RP11-346D6.4 RP3-393P12.1 NPHS1 LRG1 RPL31P2 MAB21L3 KIR3DX1 TTBK2 CCL22 AC063976.7 SFMBT1 ZIK1P1 TSLIG2 TBX6 RP13-383K5.4 MTCO3P21 ETFA IL10 SLC13A5 QTRT1 RP11-486A14.1 GP2 C5AR1 PDCD7
CLDN22 BNIPL AIRE LRRC46 MTRFR NR5A2 PCDHB11 RPL12P17 MED31 ITGAL ETF1P2 RPL12P10 ZNF180 IKZF3 KCTD9P2 EXPH5 SPC25 KCTD9P4 RP11-234N17.1 G6PC2 RP11-758N13.3 RP11-58E21.1 FUT1 WNT9B CHEK1
RSPH3 C1orf210 ING1 SKAP2 ZNF594 CNKSR3 ZNF665 DRC8 SDR42E1 BCAS1 SEC14L4 ZNF154 BTBD18 IFT22 MILR1 TMC8 POLM CC2D1A EPM2AIP1 CCDC88B CTCFL CFAP299 GPR12 GYG2P1 RP11-941H19.2
CR1 ARID4B SNX29P2 IQCN SLC36A2 ZNF521 FN3K PCDHA4 NKTR GNG7 SNRPFP1 STAC2 FAM9C NDUFS6 ZNF321P ZNF747 ZNF844 ZNF470 SLC7A13 GSTM1 CFAP97D1 RP11-531F16.3 ATP9B FBXO24 RP11-805L22.2
GRAMD2A AC156455.2 ZNF169 SPATA1 RP1-283E3.4 AGO3 ZNF766 APTX CEACAM22P ALG1L9P SPACA6 RAD1 SLC47A1 CCDC122 ECT2L SPMIP8 RPS24P6 ANKRD45 CYP8B1 ANKRD30BP2 CEP43 MPIG6B VSTM2A UBE2V2P4 RPS6KL1
RP11-231P20.2 RP11-74M13.4 C2orf81 MCF2L2 SULT2A1 ZNF793 UPK1B FRG2 ZNF2 OPRM1 PPIL3 GRM6 PSPN UBAP1L PDE12 VAV1 NOTO GPAM EFCAB11 SCAND2P TLCD5 ZNF366 SENP7 NDUFB5 TAF8
FAM227A FCRL2 RPL21P135 FAM221A MYOZ3 ISLR2 RP11-467J12.4 HYCC2 ACOT11 ACAD8 RP11-583F2.1 C4orf36 DHODH NLRP11 ZNF549 EFHB CFAP92 TBC1D27P TNFRSF9 ATP7B SLFN12L MGC2752 KCNB1 TCF23 L2HGDH
CFAP221 ZNF90P1 HSPBAP1 RP11-362F19.2 CCDC144CP RP11-791G16.2 ZNF713 CMB9-22P13.1 CFAP69 RRN3P1 AC016712.1 SPSB4 THUMPD2 ZNF566 MYLK3 AC008565.1 RP11-307A17.2 IYD ASB3 ABCA17P CCDC27 PLEKHH1 PARD6G ZNF19 ATP10B
RP11-308D16.2 UGT1A1 CCDC125 EYS DMAC2L NADK2 A2ML1 FCAR SPATA6L PINLYP LRRC57 C12orf60 REXO1L1P EXOC3L2 LPO PLAC8 ANKAR AC074019.2 HERC2P5 POU2AF1 PDP2 GABPB2 DMC1 EPB41L4A KLRD1
PLEKHD1 UNC13C ZNF674 HERC2P8 ZNF764 CTD-2554C21.2 B3GNT6 CCDC163 ART3 RP11-153M7.3 TMEM191C AL353898.1 HTN1 RPS6KA5 AC004813.1 STMND1 TAS2R4 OPRD1 SPN HELB PAQR6 KLF17 LA16C-431H6.6 MAPT CLMN
ZNG1C SLC28A2 SEC14L3 OTUD6A MFSD2B GARIN2 MAGI2 NAIP RBM28 FBXW10 ZNF383 GS1-309P15.4 CYP1A2 FUT4 CLN5 YWHAQP5 PSMD10P2 XKR9 ZCCHC8 MEFV RP11-416L21.1 ZFP14 LACTB PYGM RAPGEFL1

Transcription factor: ZNF548 (zinc finger protein 548)
